# small molecule transport: increased rate (phosphate ion)

Organism: Saccharomyces cerevisiae S288C
Source: Saccharomyces Genome Database phenotype annotations

Genes whose perturbation gives this phenotype (1):
- PHO92 (mRNA-binding phosphate metabolism regulator): null, classical genetics, uptake activity strongly increased in YPD medium compared with wild-type PMID:24206186

Parent terms: is a small molecule transport: increased rate
